# anxiety disorder

Organism: Saccharomyces cerevisiae S288C
Source: Alliance of Genome Resources disease annotations
Evidence codes: IEA electronic annotation

A cognitive disorder that involves an excessive, irrational dread of everyday situations.

Associated genes (4):
- HPA3 (D-amino-acid N-acetyltransferase): implicated via orthology, IEA based on SAT1 (Hsa)
- HPA2 (histone acetyltransferase): implicated via orthology, IEA based on SAT1 (Hsa)
- RAM1 (protein farnesyltransferase): implicated via orthology, IEA based on FNTB (Hsa)
- RPD3 (histone deacetylase RPD3): implicated via orthology, IEA based on Hdac2 (Rno)

Further genes annotated to more specific terms (6):
ERG2, EUG1, FMS1, KAR2, PDI1, STE4

Identifier: DOID:2030
Synonyms: anxiety; anxiety disorders; anxiety neuroses; anxiety state; neurotic anxiety state
Parent terms: is a cognitive disorder
Child terms with annotated genes: neurocirculatory asthenia (2); post-traumatic stress disorder (4); panic disorder (1); acute stress disorder (4)
